Organism: Homo sapiens
Source: Probes & Drugs

Targets (5):
- POLB (DNA polymerase beta): biochemical pActivity 4.2
- GFER (growth factor, augmenter of liver regeneration): biochemical pActivity 5.61
- MEN1 (menin 1): biochemical pActivity 4.4
- ERVW-1 (endogenous retrovirus group W member 1, envelope): biochemical pActivity 4.71
- KMT2A (lysine methyltransferase 2A): biochemical pActivity 4.4

Compound: PD233532
